Organism: Mus musculus
Source: miEAA, miRTarBase mature

microRNAs (24):
mmu-miR-1902, mmu-miR-1897-3p, mmu-miR-467f, mmu-miR-327, mmu-miR-466e-3p, mmu-miR-363-5p, mmu-miR-297b-3p, mmu-miR-466k, mmu-miR-467g, mmu-miR-466i-5p, mmu-miR-466l-5p, mmu-miR-669f-3p, mmu-miR-466n-3p, mmu-miR-7a-5p, mmu-miR-362-3p, mmu-miR-669m-3p, mmu-miR-466d-3p, mmu-miR-466i-3p, mmu-miR-466a-3p, mmu-miR-7b-5p, mmu-miR-134-5p, mmu-miR-329-3p, mmu-miR-466f-3p, mmu-miR-466d-5p

microRNA set: Evi2b
